Disease: megalencephalic leukoencephalopathy with subcortical cysts 1
Species: Mus musculus
Database: Alliance of Genome Resources disease annotations
Description: A megalencephalic leukoencephalopathy with subcortical cysts characterized by early-onset macrocephaly and delayed-onset neurologic deterioration, including cerebellar ataxia, spasticity, epilepsy, and mild cognitive decline, that has material basis in homozygous or compound heterozygous mutation in the MLC1 gene on chromosome 22q13.
Identifier: DOID:0080316
Synonyms: MLC1; MLC1-RELATED CONDITION; Van Der Knaap disease
Parent terms: is a autosomal recessive disease; is a megalencephalic leukoencephalopathy with subcortical cysts
Evidence codes: IEA electronic annotation; TAS traceable author statement

Associated genes (1):
- Mlc1 (megalencephalic leukoencephalopathy with subcortical cysts 1 homolog (human)): implicated, TAS (Mlc1<tm1.1Vdk>) PMID:25382142; TAS (Mlc1<tm1.1Vdk>) PMID:28695146 | implicated via orthology, IEA based on MLC1 (Hsa)
